atherosclerosis; hypertension; macular degeneration; prostatic neoplasms
Homo sapiens, Harmonizome dataset GAD Gene-Disease Associations

disease cluster belonging to disease group cancer (Genetic Association Database)

Set type: disease
Association: gene-disease associations curated from genetic association studies
Measurement: genetic association by data aggregation from genome-wide association and other genetic association studies

Genes (9):
AGT ARMS2 CAPN10 CFH CYP3A5 GNB3 PTPN22 RET TCF7L2
